# viability

Organism: Homo sapiens
Source: Harmonizome dataset GeneRIF Biological Term Annotations
Set type: biological term
Association: gene-biological term associations from literature-supported statements describing functions of genes
Measurement: association by literature curation

Genes (394):
ABCA1, ABCB1, ABCG2, ACP1, ACSL4, ACVR2A, ADAM17, ADARB1, ADCYAP1, ADIPOQ, ADIPOR1, AGER, AGO2, AKT1, AKT2, AKT3, ALDH1A1, ALG2, ALOX12, ALPL, AMH, ANGPT2, ANO1, ANTXR1, APEX1,
APLP2, APP, AR, ASCL1, ATF3, ATF6, ATG4D, ATP13A2, ATR, BCL2, BCL2L1, BCL3, BDNF, BECN1, BID, BIRC2, BIRC3, BIRC5, BMP2, BRAF, CAPN1, CASP3, CASP9, CAV1, CAV3,
CCN2, CCND3, CD34, CD38, CD44, CD47, CD59, CD74, CD93, CDC25A, CDC7, CDH1, CDH17, CDH2, CDK2, CDKN1A, CENPA, CFLAR, CGB3, CHAF1B, CHEK1, CNOT2, COL1A2, COX15, CRH,
CSE1L, CSF2, CSNK2A1, CTNNB1, CTSD, CXCL8, CXCR4, CYP19A1, DAO, DNAJA3, DNM1L, DPF2, DTL, DUSP12, DUSP4, DUSP6, E2F1, E4F1, ECHS1, EDN1, EDNRB, EGFR, EIF3H, EIF4E, EIF5A,
ERBB2, ESR1, ESR2, F3, FAS, FASLG, FERMT2, FGF2, FGFR3, FGFR4, FLT1, FLT4, FNTA, FOXL2, FOXM1, FUS, GADD45A, GAS6, GATA2, GATA4, GDF15, GEN1, GFAP, GFER, GJA8,
GJB2, GLI1, GNAO1, GNAQ, GPC3, GPRC5B, GRB7, GRIN1, GRIN2B, GRPR, GSK3B, GZMM, H2AX, HDAC9, HDLBP, HGF, HHIP, HIF1A, HK2, HK3, HLA-B, HMGN5, HMOX1, HMOX2, HNF1A,
HNRNPK, HPN, HPSE, HSF1, HSP90AA1, HSPA1A, HSPA4, HSPA5, HSPA7, HTN3, HTT, IAPP, IBTK, ID1, IGF1, IGF2, IL13, IL1B, IL21, IL24, IL4, IL6, IL7, ILK, INHA,
INS, INSL4, ITGA4, ITGB1, ITGB1BP1, ITGB2, JUP, KDR, KIF20A, KMT5A, KPNA2, KRAS, LEP, LGALS1, LMNA, LONP1, LRRK2, LYN, MAML1, MAP2K4, MAP3K14, MAPK1, MAPK14, MAPK3, MAPK8,
MCL1, MCOLN1, MCOLN2, MCOLN3, MCRS1, MECOM, MECP2, MEP1A, MEP1B, MET, MFN1, MFN2, MIF, MIF4GD, MIR100, MIR126, MIR21, MIR210, MIR221, MIR222, MIR34A, MIR885, MITF, MKNK1, MMP2,
MMP9, MRS2, MT1A, MT2A, MT3, MTHFR, MTOR, MUS81, MYC, NDRG2, NF1, NFE2L2, NFIB, NFKB1, NHEJ1, NLRP3, NOG, NOS3, NPM1, NRAS, NRP1, NTN1, NUP107, OBSCN, OTUB2,
PAK4, PAPPA, PARP10, PAX3, PAX8, PBK, PDCD4, PDE4A, PDPK1, PDPN, PFKFB3, PGGT1B, PGRMC1, PHF11, PHLPP1, PIK3C2A, PIK3CA, PIK3CB, PIK3CD, PIK3CG, PIM3, PLAUR, PLCB1, PLD1, PLD2,
PLK4, PML, PNPT1, PPARG, PPARGC1A, PRDX1, PRKAA1, PRKAA2, PRKCA, PRKCD, PRKD3, PROC, PROZ, PSEN1, PSMD14, PSME3, PTEN, PTGS2, PTK2, PTPA, PTPN1, PTTG1, RAB27A, RAC1, RAD52,
RARA, RASGRP2, RB1, RCHY1, RECQL4, RHD, RLN2, RNF8, RPA1, RPS19BP1, RPS6KB1, RPSA, RUNX3, RUVBL2, S100A4, SCD, SCGB3A1, SDC1, SEC14L2, SEC61A1, SEC62, SELENOP, SEPHS1, SESN2, SFTPC,
SGPP1, SHH, SHOX, SIGLEC8, SIRT1, SIRT7, SLC16A2, SLC17A9, SLC33A1, SLC38A1, SLC4A7, SLX4, SMAD1, SMAD3, SMAD5, SMOX, SNCA, SNCAIP, SOD1, SOX15, SPHK1, SPI1, SQSTM1, SRC, SS18,
SSTR1, SSX1, STAT3, STAT5B, STC1, STC2, SULF1, TAF5L, TBC1D8, TBCA, TEK, TERT, THBD, TIAM1, TLR10, TLR3, TLR5, TNF, TNFRSF10A, TNFRSF10B, TNFRSF11B, TNFSF10, TNFSF11, TNFSF13, TNFSF13B,
TOPBP1, TP53, TP63, TP73, TSC2, TSPO, TSPYL2, TTK, TXN, UBQLN1, UCHL1, UXT, VEGFA, VKORC1, WNT1, WNT11, XIAP, XPA, YAP1
